Escrt-iii complex (ESCRT-III)
Drosophila melanogaster, FlyBase gene groups

Identifier: FBgg0000057
Parent terms: subgroup of Endosomal sorting complexes required for transport (ESCRT)

Members (8):
- Vps2 (Vacuolar protein sorting 2)
- CHMP2B (Charged multivesicular body protein 2b)
- shrb (shrub)
- Vps60 (Vacuolar protein sorting 60)
- Vps24 (Vacuolar protein sorting 24)
- Chmp1 (Charged multivesicular body protein 1)
- CG5498 (uncharacterized protein)
- Vps20 (Vacuolar protein sorting 20)
